Organism: Mus musculus
Source: Gene Ontology annotations
Aspect: molecular function
Evidence codes: IBA biological aspect of ancestor; IDA direct assay; IEA electronic annotation; IMP mutant phenotype; ISO sequence orthology; ISS sequence or structural similarity

Genes annotated directly (2):
- Alox5: enables, IDA PMID:23246375; IMP PMID:31642348; IEA; ISS; 2 more
- Alox5ap: contributes to, ISO

GO term: arachidonate 5-lipoxygenase activity
Catalysis of the reaction: (5Z,8Z,11Z,14Z)-eicosatetraenoate + O2 = H2O + leukotriene A4.
Identifier: GO:0004051
Parent terms: is a oxidoreductase activity, acting on single donors with incorporation of molecular oxygen, incorporation of two atoms of oxygen
